# Duane-radial ray syndrome

Organism: Rattus norvegicus
Source: Alliance of Genome Resources disease annotations
Evidence codes: IEA electronic annotation

A syndrome characterized by upper limb anomalies, ocular anomalies, and, in some cases, renal anomalies and that has material basis in heterozygous mutation in the SALL4 gene on chromosome 20q13.

Associated genes (1):
- Sall4 (spalt-like transcription factor 4): implicated via orthology, IEA based on SALL4 (Hsa), Sall4 (Mmu)

Identifier: DOID:0060747
Synonyms: acro-renal-ocular syndrome; acrorenocular syndrome; DRRS; DR syndrome; Duane anomaly with radial abnormalities and deafness; Duane anomaly with radial ray abnormalities and deafness
Parent terms: is a autosomal dominant disease; is a syndrome; is a Eye Abnormalities
